PMC8972291-noab212 Suppl Supplementary Table s14.xlsx-Sheet1-GG6 48Hr Up Genes
Homo sapiens, Enrichr library Rummagene signatures

Study: PMC8972291
Set type: gene sets mined from supplementary tables of open-access papers
Resource: https://rummagene.com/

Labelled up (265):
ABCA1, ABCA2, ABL1, ACLY, ACTN1, ADAM19, ADAMTS10, ADAMTS6, ADTRP, AEBP1, AGPS, AKAP12, AMIGO2, ANKH, ANO3, ANO6, ANPEP, ANXA5, ARF1, ARHGEF40, ARL4C, ARMCX3, B4GALT1, BAALC, BEX3,
BGN, BHLHE40, CALR, CAMK1D, CCL2, CCN1, CCN2, CD274, CD59, CEMIP, CERK, CHST3, CHSY1, CMKLR1, COL18A1, COL1A1, COL1A2, COL22A1, COL3A1, COL4A1, COL5A1, COL5A2, COL6A1, COL6A2, COL6A3,
COL7A1, CREB3L1, CREB3L2, CRLF1, DACT1, DCBLD1, DGKI, DNAJB1, DNAJB5, DNM3, DUSP4, E2F7, EDNRA, EIF3I, EMILIN1, ENPP1, EPHB1, EPHB2, F2R, F2RL1, FAP, FAT1, FBN1, FGFRL1, FIBIN,
FKBP14, FMNL3, FN1, FNDC3A, FOXS1, FRMD4A, FRMD6, FSTL3, FURIN, GAS6, GJA1, GLIS3, GNPNAT1, GORASP1, GPR153, GPR68, GRB10, GRIA3, H2AC4, H2AC8, HES1, HK1, HMGA2, HMGXB3, HTRA1,
HYAL2, IGF2BP1, IGFBP5, IGFBP7, IL11, IL6, INHBA, ITGA5, ITGB1, ITGB3, ITGB5, JAG1, KCNG1, KCNJ15, KIAA1549L, KIAA1755, KLF7, LDHA, LIF, LIMK1, LIMS1, LIPG, LOXL3, LRP12, LRP4,
LRRC15, LRRC17, LSAMP, LSP1, LTBP1, LTBP2, LTBP3, MAGED2, MAP3K2, MCAM, MDGA1, MED21, MFAP4, MICAL2, MLLT11, MLXIP, MMP1, MMP10, MMP14, MMP2, MORF4L2, MRC2, MSN, MTERF4, MXRA7,
MYO10, NAV1, NCOR2, NCS1, NFATC2, NOL4L, NOTCH3, NPR3, NREP, NT5DC2, P4HA1, P4HA2, PALLD, PALM2AKAP2, PCDHGC3, PCDHGC5, PDE4A, PDGFA, PDGFC, PDGFRB, PDLIM7, PGF, PHLDB1, PKNOX2, PKP1,
PLA2R1, PLAUR, PLEKHA1, PLOD2, PLXNA4, PMEPA1, PODXL, POSTN, PPIB, PPP1R9B, PRG4, PRPF40B, PSMD2, PSMD7, RAB31, RASD2, RNF144A, ROBO1, RP1, RUNX1, SAT1, SEMA7A, SERPINE1, SERPINE2, SERPINH1,
SERTAD4, SETBP1, SH2B3, SH3PXD2A, SHC3, SIGLEC15, SIX3, SKIL, SLC1A3, SLITRK1, SLITRK6, SMOC1, SMURF1, SNAI2, SNED1, SNX22, SOX4, SPARC, SPECC1, SPHK1, SPOCK1, SRPX, ST6GAL2, STEAP3, STK38L,
SYNE1, TAGLN2, TBX3, TCEAL1, TCEAL9, TCF4, TENM3, TFPI2, TGFB1, TGFBI, TGFBR1, TGM2, TIMP1, TIMP2, TMED10, TMEM263, TMSB4X, TNFAIP6, TNIP1, TNS3, TPM1, TRIB1, TRIB2, TRPA1, TULP4,
UBASH3B, ULK1, UNC13A, VDR, VEGFA, VMP1, VSTM4, WNT5A, WNT7B, WNT9A, WWTR1, XYLT1, ZEB1, ZNF365, ZNF469
